severe congenital neutropenia 4
Rattus norvegicus, Alliance of Genome Resources disease annotations

A severe congenital neutropenia that has material basis in homozygous or compound heterozygous mutation in the G6PC3 gene on chromosome 17q21.31.

Identifier: DOID:0112136
Synonyms: autosomal recessive severe congenital neutropenia due to G6PC3 deficiency; G6PC3-RELATED CONDITION; SCN4; severe congenital neutropenia, autosomal recessive 4; severe congenital neutropenia-pulmonary hypertension-superficial venous angiectasis syndrome
Parent terms: is a severe congenital neutropenia; is a autosomal recessive disease
Evidence codes: IEA electronic annotation

Associated genes (1):
- G6pc3 (glucose 6 phosphatase catalytic subunit 3): implicated via orthology, IEA based on G6PC3 (Hsa)
